Organism: Homo sapiens
Source: miEAA, miRTarBase mature

microRNAs (9):
- hsa-miR-8073
- hsa-miR-6875-3p
- hsa-miR-221-5p
- hsa-miR-342-3p
- hsa-miR-105-5p
- hsa-miR-7853-5p
- hsa-miR-4659b-3p
- hsa-miR-3128
- hsa-miR-4659a-3p

microRNA set: ANKRD49
